# regulation of lymphocyte differentiation

Organism: Mus musculus
Source: Gene Ontology annotations
Aspect: biological process
Evidence codes: IDA direct assay; IEA electronic annotation; IMP mutant phenotype

Any process that modulates the frequency, rate or extent of lymphocyte differentiation.

Genes annotated directly (5):
- Ikzf3 (IKAROS family zinc finger 3): involved in, IMP PMID:9155026; IEA
- Fas (Fas cell surface death receptor): acts upstream of or within, IMP (regulates lymphocyte differentiation) PMID:6610701
- Ikzf1 (IKAROS family zinc finger 1): involved in, IEA
- Rnf41 (ring finger protein 41): acts upstream of or within, IDA PMID:18495327
- Ndfip1 (Nedd4 family interacting protein 1): acts upstream of or within, IMP (occurs in spleen) PMID:17137798

Further genes annotated to more specific terms (225):
4930438A08Rik Abl1 Actb Actl6a Actl6b Ada Adam8 Adrm1 Ambra1 Anxa1 Ap3b1 Ap3d1 Arid1a Arid2 Ascl2 Atp11c Axl Bad Bcl6 Bmp4 Braf Brd2 Brd4 Brd7 Btn2a2
Card11 Carmil2 Cbfb Ccl19 Ccr2 Ccr7 Cd1d1 Cd24a Cd27 Cd28 Cd44 Cd46 Cd69 Cd74 Cd83 Cdkn2a Clptm1 Crtam Ctla2a Ctla4 Cyld Cyp26b1 Ddrgk1 Dicer1 Drosha
Dtx1 Dusp10 Duxbl1 Egr3 Ep300 Erbb2 Fanca Fancd2 Fbxo7 Fgl2 Flt3 Flt3l Foxj1 Foxn1 Foxo3 Foxp3 Gas6 Gata3 Gimap3 Gimap5 Gli3 Gpr65 H2-Aa H2-DMa H2-Oa
Hlx Hmgb1 Hmgb3 Hsp90aa1 Hspb1 Id2 Ifnb1 Ihh Il10 Il12a Il15 Il15ra Il18 Il1rl2 Il2 Il21 Il23a Il27 Il2ra Il2rg Il36b Il4 Il4i1 Il4ra Il6
Il7 Il7r Inpp5d Irf1 Itpkb Jak3 Kat2a Kat5 Kcnk18 Klhl25 Lag3 Lao1 Lck Lef1 Lgals1 Lgals9 Lilrb4a Loxl3 Malt1 Mdk Mettl3 Mir150 Mir301 Mir326 Mmp14
Nckap1l Nfam1 Nfkbid Nfkbiz Nkap Nlrp3 Nrarp Opa1 Pbrm1 Pcid2 Pck1 Pf4 Pglyrp1 Pglyrp2 Pglyrp3 Pglyrp4 Phf10 Pik3r6 Pnp Ppp2r3c Prdm1 Prdx2 Prelid1 Prkcz Prkdc
Ptpn2 Ptpn6 Ptprc Rag1 Rag2 Rara Rasgrp1 Rc3h1 Rc3h2 Rhoa Rhoh Ripk2 Rorc Runx1 Runx3 Sart1 Sash3 Sfrp1 Sh2b3 Sh3rf1 Shb Shh Skint1 Slamf8 Slc46a2
Slc4a2 Smad7 Smarca2 Smarca4 Smarcb1 Smarcc1 Smarcc2 Smarcd1 Smarcd2 Smarcd3 Smarce1 Socs1 Socs5 Sos1 Sos2 Sox12 Sox13 Sox4 Spi1 Stat5a Stat5b Syk Tbx21 Tcf7 Tespa1
Tgfb1 Tgfbr2 Tlr9 Tmem131l Tnfsf18 Tnfsf4 Tnfsf9 Tox Vnn1 Vsir Xbp1 Xrcc6 Zap70 Zbtb1 Zbtb7b Zc3h12a Zc3h8 Zeb1 Zfp35 Zfp36l1 Zfp36l2 Zfp608 Zfp609 Zfp683 Zmiz1

Identifier: GO:0045619
Parent terms: is a regulation of lymphocyte activation; is a regulation of leukocyte differentiation
Regulates: regulates lymphocyte differentiation
Child terms with annotated genes: regulation of natural killer cell differentiation (19); regulation of B cell differentiation (38); regulation of T cell differentiation (193); negative regulation of lymphocyte differentiation (65); positive regulation of lymphocyte differentiation (144)
